Organism: Homo sapiens
Source: Harmonizome dataset COMPARTMENTS Text-mining Protein Localization Evidence Scores 2025
Set type: cellular component
Association: protein-cellular component associations from automated text-mining of biomedical literature
Measurement: association by text-mining

Genes (1000):
LIN52 LIN54 LIN37 LIN9 E2F4 MYBL2 RBBP4 FOXM1 E2F5 RBL2 DYRK1A MYB DR1 E2F2 TP53 FLOT1 DYRK1B OSR1 GREM2 DRAP1 GREM1 AGO4 CDPF1 E2F1 TESMIN
CDK2 OSR2 CCNA2 FLOT2 MYC CCNL2 RB1 BTAF1 CAV1 CDK4 CD4 CCNB2 E2F7 E2F6 DNMT1 CDK1 CCNA1 CDKN2A TFDP1 CCNB1 SIN3B LGALS4 TRDMT1 TBP PLK1
GAPDH MXI1 H3-3B H3-4 H3-5 H3C13 H3-7 E2F8 CDC25C HDAC1 FBF1 STOM CCND1 E2F3 MDM2 TFRC AKT1 CDC6 PXDNL SMARCA2 SRC MAX GTF2B MXD1 EP300
TCHP CDKN1B SMARCA4 INS EGF DYRK4 MYBL1 H2AZ1 TRAF7 L3MBTL1 ATM PLK4 DYM H2AC20 H2AC19 RBBP7 BRCA1 NFYA PCNA LCK NFYB CHEK1 CD8A PHGDH BIRC5
TNF GAS2L3 CDK6 CCNE2 EGFR TGFB1 APOBEC3B H2BC21 PTPRC MYCN BASP1 HDAC2 ST8SIA2 PIK3CA AURKA DNAH8 HDAC9 LYN KDM5A SIN3A IFNG CHEK2 SLCO6A1 IL6 RBL1
OSTF1 CTNNB1 FYN CD55 SDHC MELK KIF23 DCAF7 TRMT9B TIMM8A POLR2A EZH2 ERBB2 UXT CDKN1C NBPF10 UBE2C L3MBTL2 BUB1 PTEN PIK3CG CDC25A BMP4 PIK3CB CLSTN1
JUN AURKB CASP3 CCND3 GLB1 MTOR IL2 ANXA5 CAV2 CENPA TAF1 POLI MAD2L1 RAD54L DNMT3A HDAC8 BRCA2 CTCF RNF169 SUDS3 MXD4 DYRK2 KAT5 GZMM ESR1
HIF1A DYRK3 RPRM HDAC3 STX2 CCNE1 BMP2 KAT2B CDC20 H4C15 CDKN2D NF2 H4C7 KAT2A BMP7 STAT3 GADD45A CDKN3 SELENON SAP30 ZFHX2 CANX DHCR24 KIF20B HJURP
TERT BCL2 CD59 CD44 DPP6 ZBED1 KIT ITGAM SMARCA1 RAD51 TFDP2 SRCAP SUV39H1 CCR5 CDC25B IL1B MORC1 SMC4 CCND2 KLF4 PARP1 APP ERLIN2 CDK7 TOP2A
MAPK3 PIWIL1 TP53BP1 DICER1 RCOR1 RUMY4 TBX2 NOG NFYC UHRF1 BRAF CHRD HRAS CENPF PMAIP1 SLC7A8 NCAPD3 CHRAC1 PHC3 THY1 PIWIL4 TXNL4B CDKN2B ARID4A BAX
WEE1 SLC13A5 CUL2 FUT4 APOBEC3G MCM5 GSK3B HSPA4 FOS MYCL RRM2 ACE MYADML2 NFKB1 RAB5A TFDP3 DERA PCLAF CDCA8 PRNP TBL1X SS18L2 UBE3A FN1 SMARCA5
ERVW-1 HOXA7 BPTF CEACAM5 HPRT1 CDT1 APOBEC3A_B RUNX3 SRRT TSHZ3 TAF11 SVIL TSHZ1 CXCL8 LOC124905743 FCGR3B CFAP20 FOXO3 TSHZ2 GAPDHS TTK SOX2 SHH LATS2 CD19
DHFR FST SAP18 CSF2 LAMP1 MORF4L1 TP73 GRB2 NUSAP1 IGF1 EXO1 IL10 MORC4 ATRX TMEM71 FZR1 CD34 SAP30L CXCR4 BBC3 PRKDC SDHB DNMT3B SFMBT1 NCSTN
KITLG BCL2L1 STX1A BDP1 POU5F1 ING1 ECT2 SMARCB1 MNT BACE1 SPNS1 TAAR9 REST ADCY10 FBXW7 SUZ12 EID1 HIPK2 INHA SCARB1 FAM9A H2AX APOE DNMT3L PPP2R2D
CCL2 COMMD3-BMI1 KDM1A BUB1B CCNF CBX3 ULBP1 TAF12 MYOD1 GAN TEX101 ITIH4 ALK NOTCH1 ABL1 GPATCH11 SLC12A4 MDM4 POLD1 PLCG1 NCOR1 CREB1 NRAS MAL2 CD274
ADAM10 NMUR2 EPPIN-WFDC6 CLSPN CD69 HLA-A NR5A2 PAG1 POLA1 CDK9 SRSF1 IL1A CAGE1 AGO1 RDM1 NEK2 RHOA LINC02762 CALM3 OTOR MMP9 ATAD2 CASP9 SMARCE1 GDF5
IL4 MYH14 BCL2L11 CSK XRCC1 DDB2 SRFBP1 NANOG NGF GLI1 HOXA9 EEA1 CDC42 KBTBD6 GFAP TIGD4 CHAF1A PYDC1 XRCC5 HSP90AA1 BRD4 RACGAP1 RHOD ELSPBP1 CYCS
CCT5 ERV3-1 GPR132 ARID1A STAT1 CDH2 PAF1 ASPH RASSF1 FOXA1 ANXA2 CREBBP YAP1 RUMY2 CPXCR1 ZFX RTN4IP1 USF2 TFAP2A ANXA8L1 BAMBI MCM3 CTRL CD28 APH1B
FOXO1 CD36 CHD3 ARID4B NR2C2AP ERVFRD-1 PIK3C3 GAS1 SLTM CAVIN1 CALML6 CALML4 EPAS1 CALML5 APH1A CALML3 STUB1 TBL1XR1 SHLD1 CDC45 SLC2A1 SPTLC1 HSP90AB1 CBX2 CDC27
B2M PRODH REXO2 H1-0 POTEF AVL9 TRIM28 SCARB2 FOXP3 ETS2 KDM6B HMGCR CDH17 TLR4 XRCC6 SLC25A15 IGF1R YY1 RAD21 MASTL SMPD1 CNOT1 FOXK1 PGR BMPER
GOLGA6A CENPE GATA1 NPC1 CHKA AOC3 SMAD3 GDF10 LATS1 MMUT CXCL1 FANCD2 HNF1A ICAM1 MKI67 FLNA SKP1 SIRT1 TEAD4 EPHX4 SOX9 CDC23 SNAI1 CSE1L CRYAB
XIRP1 RMDN2 MAP2K1 CER1 GCG SERPINA5 NCAPH RBBP8 CD33 YME1L1 FCGR2B NEUROD1 ITGAX BRD2 FCGR1A GAS2L1 ISL1 CRABP2 ZNF808 IL3 STAT5A SMAD4 ART4 DMRTC2 CDKN2C
TNFRSF10B FGFR1 ARPP19 ID2 CERT1 IFNA1 RUNX2 ZEB1 FLT3 EZR EAF1 CHIC2 SPTLC3 ZAP70 TJP1 TNFRSF1A SHC1 TDP1 SOST TYMS METTL25 NFKBIA RELA NPM1 CES1
BCR APOBEC3C GAS2L2 DPEP3 MED10 TMEM97 RUNX1 PPP2R1A PHOX2B MAPT MSH2 IFNB1 KDM6A NPEPL1 FLNC CXCL2 ULBP2 VDAC1 SPTLC2 SLBP LMNB1 ATAD1 SETD1A LAX1 PSMD5
KDM5B MCL1 MED7 NCAM1 DCUN1D1 AREG PACC1 SMIM44 INCENP MGMT FBXO5 APOBEC3F BMAL2 GLIPR1 KCTD21 RBPJ CUL1 UPK1B CD163 XPO1 CD68 RAD18 CD80 WDR20 ZMAT3
FGFR2 DDX53 ADAM17 NTRK1 MLH1 BANF1 TMC6 GSTM1 BARD1 TRRAP FGF10 NDC80 BMP5 CD247 CHD4 WDR70 PTCHD4 KMT5A PTPN11 CYP27A1 MSN MCM6 SYK MAPK1 SGMS1
ABCA1 DPEP2 IGF2 SLC26A3 PAFAH1B3 H2AZ2 APOBEC3H EMSY PTGS2 HSPA8 ERCC1 HSPB8 PRMT1 UNC119 ABCB1 TAAR1 CAV3 TET1 CDK3 GUSB MSH6 DEPDC1 MLXIP RAB11A PSG5
G2E3 INSR ERI1 TBX5 TAF3 MCM7 PLEK2 GATA4 DPP4 SMPD2 LBR DDB1 LRRC3B KMT2A PAICS PBK RARB RFX1 IL17F ZNF143 ASCL1 KIF20A EP400 GMNC APEX1
PLEK CLTCL1 SDHAF2 UHMK1 NPBWR1 TBPL2 ADAT2 FOLR3 FLYWCH1 APAF1 FURIN LIME1 MYADM DRC2 ALPP TMBIM6 EGLN2 TWIST1 CD2 PPM1D SERPINA2 RARRES1 FCGR2A TLR2 FASN
LMNA SMC3 CILK1 RAG1 TAF7 H1-5 LOX PARPBP KDR NFX1 PSRC1 AKT2 EIF2AK3 ERLIN1 TIPARP EHMT2 KNSTRN TXN2 TK2 ZBTB17 CDCA3 ALAS1 EGLN1 TTR IZUMO1R
POLE3 TK1 PMS2 PRAMEF15 CHD7 CD48 CXCL10 TPCN1 EGR1 VCL APOBEC1 ROS1 CEBPB SFRP1 PHRF1 ARF1 VASP RDX CD40 VPS72 HMGB2 CSRP1 AGA CKS2 CTLA4
PNKP MORC2 CD83 MDC1 FASLG SEPTIN11 MECP2 AGO3 ZDHHC5 KLRK1 EEF2 PTPN14 MEIOSIN TM4SF19 SST FOXG1 KLF6 LGALS3 ZDHHC2 DES ETS1 FGFR3 LDLR SUFU WNT5A
PLK3 GDNF RANBP9 L3MBTL4 SIPA1L1 PECAM1 SCG5 STRN4 TNFRSF10A MMP10 LGR5 GPM6A KMT5B SMAD2 TOE1 XRCC4 GPHA2 EWSR1 ANXA6 MMP14 RPL13A WDR5 BHLHE40 RAB4A PROM1
CSF1 SHLD2 NF1 ANLN LINS1 CHAF1B SINHCAF HAND2 SCD5 SLIT3 UGCG CASP8 MYOT THAP1 XIAP CEP55 CCL5 ULBP3 GCNA RFX7 LLGL1 PAX6 HSPA5 TBX3 HMBS
PDCD1 LAMP2 CXCL3 ELF4 SLC1A5 NEIL3 ARRB1 CDK5 ATF3 RRAD TOPBP1 SS18L1 PSENEN CHIT1 TGOLN2 SIX5 PITX2 TSC2 PRAMEF9 EPHX3 JAG2 CXCR2 FGF13 LIG4 PWWP2A
PTK2 BRMS1L HELLS RECQL4 SERPINB5 TXNDC9 GATA6 CARM1 NR5A1 SCRIB ACRBP C1D FANCB FOXJ2 AACS TEK USF1 FOSL1 JRK RNASE3 DRC4 TSPY8 HNMT EGLN3 FGF7
SUMO2 CHIA PMCH MAF SKI CBX5 TBC1D20 MXD3 CLTC CYP3A4 BDNF INO80C CD1D GOLPH3 STAT5B NPY TGFBR2 CPT1A TAOK1 STRA8 OSBP PRR11 FGF17 HCFC1 POMC
UNG FGF18 CDX2 EPX IZUMO1 ATP12A ATP4A BAG3 SETD7 FGF4 FARP1 FGF5 PDE6D RIPK2 FGF8 PRAMEF26 CDH5 CFTR ZEB2 PPIG HDAC6 LHX6 CERS2 PPRC1 FADD
SUPT6H RPL32 AEN STMN1 SERINC3 GTSF1 WNT4 DPY30 CNDP2 ATG5 APOB CA9 EEFSEC FOXA2 DHFR2 TBPL1 CXCL5 CHGA SNCA PRRX1 DIRAS1 LRP6 TBC1D16 ABCG1 WRN
UBE2I H1-2 VAV1 GAS2 TIGAR FGF3 MYLK THAP11 MYOG PPP2CA ARID1B CIB1 FLNB PPARG GDF7 RPS6KB1 MALL EGR3 ALKBH8 SUMO1 RRM1 MYCBP2 ITGB2 NR2F1 CBL

Gene list: RNA polymerase II transcription repressor complex
A protein complex, located in the nucleus, that possesses activity that prevents or downregulates transcription from a RNA polymerase II promoter. (Gene Ontology, GO_0090571)
Link: http://amigo.geneontology.org/amigo/term/GO:0090571
